Organism: Macaca mulatta
Source: Gene Ontology annotations
Aspect: molecular function
Evidence codes: IBA biological aspect of ancestor; IEA electronic annotation

Genes annotated directly (2):
- GFPT2 (glutamine-fructose-6-phosphate transaminase 2): enables, IBA; IEA
- GFPT1 (glutamine--fructose-6-phosphate transaminase 1): enables, IEA; IBA

GO term: L-glutamine:D-fructose-6-phosphate transaminase (isomerizing) activity
Catalysis of the reaction: D-fructose 6-phosphate + L-glutamine = D-glucosamine 6-phosphate + L-glutamate.
Identifier: GO:0004360
Synonyms: glucosamine-6-phosphate isomerase (glutamine-forming) activity; glutamine-fructose-6-phosphate transaminase (isomerizing) activity
Parent terms: is a amino acid transaminase activity
